# excitatory extracellular ligand-gated ion channel activity

Organism: Homo sapiens
Source: Harmonizome dataset GO Molecular Function Annotations
Set type: molecular function
Association: gene-molecular function associations from curated gene annotations
Measurement: association by literature curation

Catalysis of the transmembrane transfer of an ion by a channel that opens when a specific extracellular excitatory ligand has been bound by the channel complex or one of its constituent parts. Excitatory ligands, such as acetylcholine or glutamate, open cation-selective channels. (Gene Ontology, GO_0005231)

Genes (47):
- GLRA3 (glycine receptor alpha 3)
- P2RX5 (purinergic receptor P2X 5)
- CHRNB2 (cholinergic receptor nicotinic beta 2 subunit)
- GRIK2 (glutamate ionotropic receptor kainate type subunit 2)
- GRIN2C (glutamate ionotropic receptor NMDA type subunit 2C)
- CHRNE (cholinergic receptor nicotinic epsilon subunit)
- CHRNA3 (cholinergic receptor nicotinic alpha 3 subunit)
- CHRNA9 (cholinergic receptor nicotinic alpha 9 subunit)
- HTR3B (5-hydroxytryptamine receptor 3B)
- CHRND (cholinergic receptor nicotinic delta subunit)
- GLRA1 (glycine receptor alpha 1)
- HTR3A (5-hydroxytryptamine receptor 3A)
- GRIN2D (glutamate ionotropic receptor NMDA type subunit 2D)
- GRIK5 (glutamate ionotropic receptor kainate type subunit 5)
- P2RX2 (purinergic receptor P2X 2)
- GLRB (glycine receptor beta)
- GRIA4 (glutamate ionotropic receptor AMPA type subunit 4)
- GRIN2A (glutamate ionotropic receptor NMDA type subunit 2A)
- CHRNA10 (cholinergic receptor nicotinic alpha 10 subunit)
- CHRNA6 (cholinergic receptor nicotinic alpha 6 subunit)
- GRIN1 (glutamate ionotropic receptor NMDA type subunit 1)
- GRIK1 (glutamate ionotropic receptor kainate type subunit 1)
- GRIN3A (glutamate ionotropic receptor NMDA type subunit 3A)
- GRIA2 (glutamate ionotropic receptor AMPA type subunit 2)
- P2RX6 (purinergic receptor P2X 6)
- CHRNA5 (cholinergic receptor nicotinic alpha 5 subunit)
- GRID2 (glutamate ionotropic receptor delta type subunit 2)
- CHRNB4 (cholinergic receptor nicotinic beta 4 subunit)
- GLRA2 (glycine receptor alpha 2)
- P2RX3 (purinergic receptor P2X 3)
- P2RX4 (purinergic receptor P2X 4)
- P2RX7 (purinergic receptor P2X 7)
- GRIK4 (glutamate ionotropic receptor kainate type subunit 4)
- P2RX1 (purinergic receptor P2X 1)
- GRIN3B (glutamate ionotropic receptor NMDA type subunit 3B)
- CHRNA4 (cholinergic receptor nicotinic alpha 4 subunit)
- GRID1 (glutamate ionotropic receptor delta type subunit 1)
- GRIN2B (glutamate ionotropic receptor NMDA type subunit 2B)
- TRPV1 (transient receptor potential cation channel subfamily V member 1)
- CHRNG (cholinergic receptor nicotinic gamma subunit)
- CHRNB3 (cholinergic receptor nicotinic beta 3 subunit)
- GRIA3 (glutamate ionotropic receptor AMPA type subunit 3)
- GRIA1 (glutamate ionotropic receptor AMPA type subunit 1)
- CHRNA2 (cholinergic receptor nicotinic alpha 2 subunit)
- CHRNA1 (cholinergic receptor nicotinic alpha 1 subunit)
- CHRNB1 (cholinergic receptor nicotinic beta 1 subunit)
- GRIK3 (glutamate ionotropic receptor kainate type subunit 3)

Link: http://amigo.geneontology.org/amigo/term/GO:0005231
